Set: aptx
Species: Homo sapiens
Database: Harmonizome dataset GeneRIF Biological Term Annotations
Description: aprataxin. This gene encodes a member of the histidine triad (HIT) superfamily. The encoded protein may play a role in single-stranded DNA repair through its nucleotide-binding activity and its diadenosine polyphosphate hydrolase activity. Mutations in this gene have been associated with ataxia-ocular apraxia. Alternatively spliced transcript variants have been identified for this gene.[provided by RefSeq, Aug 2010] (NCBI Entrez Gene Database, 54840)
Set type: biological term
Association: gene-biological term associations from literature-supported statements describing functions of genes
Measurement: association by literature curation

Genes (3):
- APTX (aprataxin)
- XRCC1 (X-ray repair cross complementing 1)
- TDP1 (tyrosyl-DNA phosphodiesterase 1)
